Organism: Mus musculus
Source: miEAA, GO Annotations indirect mature

microRNAs (91):
- mmu-miR-10b-5p
- mmu-miR-466h-5p
- mmu-let-7b-5p
- mmu-miR-26a-5p
- mmu-miR-15a-5p
- mmu-miR-297c-5p
- mmu-miR-466m-5p
- mmu-miR-669m-3p
- mmu-miR-669m-5p
- mmu-miR-185-5p
- mmu-miR-7b-5p
- mmu-miR-129-5p
- mmu-miR-466a-3p
- mmu-miR-30e-5p
- mmu-miR-709
- mmu-miR-297b-5p
- mmu-miR-31-5p
- mmu-miR-466h-3p
- mmu-miR-30a-5p
- mmu-miR-5123
- mmu-miR-149-5p
- mmu-miR-335-3p
- mmu-miR-291a-5p
- mmu-miR-467f
- mmu-miR-669n
- mmu-miR-466d-3p
- mmu-miR-466m-3p
- mmu-miR-742-3p
- mmu-miR-466d-5p
- mmu-miR-181a-5p
- mmu-miR-298-5p
- mmu-miR-3079-5p
- mmu-miR-592-5p
- mmu-miR-3473a
- mmu-miR-301b-3p
- mmu-miR-136-5p
- mmu-miR-466b-3p
- mmu-miR-297b-3p
- mmu-miR-511-5p
- mmu-miR-3074-1-3p
- mmu-miR-3095-5p
- mmu-miR-34b-5p
- mmu-miR-3068-5p
- mmu-miR-466c-3p
- mmu-miR-706
- mmu-miR-466j
- mmu-miR-5135
- mmu-miR-1b-5p
- mmu-miR-1896
- mmu-miR-467g
- mmu-miR-182-5p
- mmu-miR-466p-3p
- mmu-miR-3082-5p
- mmu-miR-362-5p
- mmu-miR-693-3p
- mmu-miR-876-5p
- mmu-miR-466n-5p
- mmu-miR-466e-3p
- mmu-miR-339-5p
- mmu-miR-758-3p
- mmu-miR-291b-5p
- mmu-miR-882
- mmu-miR-665-3p
- mmu-miR-466i-5p
- mmu-miR-466l-5p
- mmu-miR-223-3p
- mmu-miR-3089-5p
- mmu-miR-1195
- mmu-miR-17-5p
- mmu-miR-466l-3p
- mmu-miR-10a-5p
- mmu-miR-9-5p
- mmu-miR-1199-5p
- mmu-miR-466k
- mmu-miR-466o-3p
- mmu-miR-5113
- mmu-miR-290a-5p
- mmu-miR-490-3p
- mmu-miR-19b-3p
- mmu-miR-425-5p
- mmu-miR-324-3p
- mmu-miR-24-3p
- mmu-miR-466f-3p
- mmu-miR-466n-3p
- mmu-miR-669f-3p
- mmu-miR-532-5p
- mmu-miR-297a-5p
- mmu-miR-30c-5p
- mmu-miR-96-5p
- mmu-miR-292a-5p
- mmu-miR-340-5p

microRNA set: establishment of protein localization (GO:0045184)
